GO term: molybdenum ion binding
Species: Escherichia coli K-12
Database: Gene Ontology annotations
Description: Binding to a molybdenum ion (Mo).
Identifier: GO:0030151
Synonyms: Mo ion binding; molybdenum binding
Parent terms: is a transition metal ion binding
Aspect: molecular function
Evidence codes: IBA biological aspect of ancestor; IDA direct assay; IEA electronic annotation; IMP mutant phenotype

Genes annotated directly (7):
- modA (molybdate ABC transporter periplasmic binding protein): enables, IDA PMID:8576221
- paoC (aldehyde dehydrogenase, molybdenum cofactor-binding subunit): enables, IDA PMID:19368556
- modE (DNA-binding transcriptional dual regulator ModE): enables, IDA PMID:10446207; IEA; IBA
- bisC (biotin sulfoxide reductase): enables, IMP PMID:15601707
- fdnG (formate dehydrogenase N subunit alpha): enables, IDA PMID:1099093; IDA PMID:11884747
- napA (periplasmic nitrate reductase subunit NapA): enables, IDA PMID:17130127; IEA; IBA
- yiiM (6-hydroxyaminopurine reductase): enables, IDA PMID:29459651; IEA

Genes annotated directly: enables, IEA (6):
- dmsA (dimethyl sulfoxide reductase subunit A)
- torA (trimethylamine N-oxide reductase 1)
- ycbX (6-N-hydroxylaminopurine resistance protein)
- ydeP (putative oxidoreductase YdeP)
- ynfE (putative selenate reductase YnfE)
- ynfF (putative selenate reductase YnfF)
